Organism: Homo sapiens
Source: miEAA, NPInter mature

microRNAs (81):
hsa-miR-769-3p, hsa-miR-548c-3p, hsa-miR-144-3p, hsa-miR-205-3p, hsa-miR-548w, hsa-miR-519a-3p, hsa-miR-495-3p, hsa-miR-302a-3p, hsa-miR-20b-3p, hsa-miR-3145-3p, hsa-miR-320e, hsa-miR-335-3p, hsa-miR-548h-5p, hsa-miR-3126-3p, hsa-miR-301a-3p, hsa-miR-616-3p, hsa-miR-545-3p, hsa-miR-381-3p, hsa-miR-561-3p, hsa-miR-19b-1-5p, hsa-miR-548a-5p, hsa-miR-429, hsa-miR-28-3p, hsa-miR-6504-3p, hsa-miR-300,
hsa-miR-5590-3p, hsa-miR-19a-3p, hsa-miR-449a, hsa-miR-2054, hsa-miR-3128, hsa-miR-514a-3p, hsa-miR-212-3p, hsa-miR-380-3p, hsa-miR-138-2-3p, hsa-miR-708-3p, hsa-miR-1183, hsa-miR-586, hsa-miR-15b-3p, hsa-miR-151a-3p, hsa-miR-518a-3p, hsa-miR-6835-3p, hsa-miR-1976, hsa-miR-944, hsa-miR-3192-5p, hsa-miR-548j-5p, hsa-miR-570-3p, hsa-miR-296-3p, hsa-miR-330-3p, hsa-miR-449b-3p, hsa-miR-21-3p,
hsa-miR-132-3p, hsa-miR-548x-3p, hsa-miR-34c-3p, hsa-miR-30e-3p, hsa-miR-604, hsa-miR-498-5p, hsa-miR-424-3p, hsa-miR-30a-3p, hsa-miR-33a-3p, hsa-miR-301b-3p, hsa-miR-532-3p, hsa-miR-513a-3p, hsa-miR-514b-3p, hsa-miR-451a, hsa-miR-188-3p, hsa-miR-876-3p, hsa-miR-137-3p, hsa-miR-30d-3p, hsa-miR-590-3p, hsa-miR-1289, hsa-miR-466, hsa-miR-548i, hsa-miR-3133, hsa-miR-527, hsa-miR-3139,
hsa-miR-34a-3p, hsa-miR-938, hsa-miR-16-1-3p, hsa-miR-1206, hsa-miR-519b-3p, hsa-miR-1256

microRNA set: DCUN1D4
